Organism: Homo sapiens
Source: DGIdb

Targets (20):
- AR (androgen receptor): DTC
- ATXN2 (ataxin 2): DTC
- IDH1 (isocitrate dehydrogenase (NADP(+)) 1): DTC
- JUN (Jun proto-oncogene, AP-1 transcription factor subunit): DTC
- PAX8 (paired box 8): DTC
- TUBA1A (tubulin alpha 1a): inhibitor; ChEMBL
- TUBA1B (tubulin alpha 1b): inhibitor; ChEMBL
- TUBA1C (tubulin alpha 1c): inhibitor; ChEMBL
- TUBA3C (tubulin alpha 3c): inhibitor; ChEMBL
- TUBA3E (tubulin alpha 3e): inhibitor; ChEMBL
- TUBA4A (tubulin alpha 4a): inhibitor; ChEMBL
- TUBB (tubulin beta class I): inhibitor; ChEMBL
- TUBB1 (tubulin beta 1 class VI): inhibitor; ChEMBL
- TUBB2A (tubulin beta 2A class IIa): inhibitor; ChEMBL
- TUBB2B (tubulin beta 2B class IIb): inhibitor; ChEMBL
- TUBB3 (tubulin beta 3 class III): inhibitor; ChEMBL
- TUBB4A (tubulin beta 4A class IVa): inhibitor; ChEMBL
- TUBB4B (tubulin beta 4B class IVb): inhibitor; ChEMBL
- TUBB6 (tubulin beta 6 class V): inhibitor; ChEMBL
- TUBB8 (tubulin beta 8 class VIII): inhibitor; ChEMBL

Compound: VINBLASTINE SULFATE
